Organism: Homo sapiens
Source: Probes & Drugs

Targets (11):
- TDP1 (tyrosyl-DNA phosphodiesterase 1): biochemical pActivity 5.0
- POLB (DNA polymerase beta): biochemical pActivity 4.05
- KMT2A (lysine methyltransferase 2A): biochemical pActivity 4.45
- DUSP6 (dual specificity phosphatase 6): biochemical pActivity 4.36
- MEN1 (menin 1): biochemical pActivity 4.5
- L3MBTL1 (L3MBTL histone methyl-lysine binding protein 1): biochemical pActivity 5.3
- FFP: biochemical pActivity 4.05
- PTPN11 (protein tyrosine phosphatase non-receptor type 11): biochemical pActivity 5.3
- KRAS (KRas proto-oncogene, GTPase): biochemical pActivity 5.43
- TGR: biochemical pActivity 6.2
- GAPDH (glyceraldehyde-3-phosphate dehydrogenase): biochemical pActivity 4.04

Compound: WAY-232330
